Organism: Homo sapiens
Source: Enrichr library DepMap WG CRISPR Screens Sanger CellLines 2019
Set type: genes whose CRISPR knockout reduces the fitness of a cancer cell line
Resource: https://depmap.org/

Genes (669):
AAAS, AARS2, AASDHPPT, ACACA, ACIN1, ACLY, ACTB, ACTR1A, ACTR3, ADAR, ADAT2, ADAT3, ADRM1, AIFM1, AIRIM, AK4, AKTIP, ALAS1, ALG13, ALG5, AMBRA1, AMD1, AMY2A, ANKRD34B, ANKRD49,
ANLN, APC, APIP, ARF1, ARFRP1, ARID2, ARID4B, ARL1, ARL11, ARL4A, ARMC10, ARPC2, ARPC3, ASCC3, ASH2L, ASIC1, ATL2, ATMIN, ATP5F1B, ATP5F1C, ATP5PB, ATP5PD, ATP5PO, AURKAIP1, BARD1,
BAZ1B, BCS1L, BDP1, BIRC6, BNIP3, BOLA3, BRD8, BTAF1, C12orf75, C19orf53, C1D, C1orf74, CA5A, CAB39, CAMLG, CAP1, CAPRIN1, CASTOR3P, CCAR1, CCDC144NL, CCDC174, CCDC86, CCDC93, CCNYL1, CD3D,
CDCA5, CDIPT, CDK12, CDK2, CDK6, CELSR2, CENATAC, CEP192, CFAP20, CHCHD1, CHCHD3, CHD4, CHMP5, CHORDC1, CHST8, CLASRP, CMC1, CMC2, COA5, COG1, COG3, COG4, COMMD3, COPS3, COX19,
COX20, COX5A, COX6B1, COXFA4, CRISP1, CRLS1, CSDE1, CTC1, CTPS1, CTU1, CTU2, CUL1, CXCL2, CYCS, CYFIP1, DCP2, DDX28, DDX3X, DEFB103B, DEFB114, DEFB129, DHPS, DHX30, DHX33, DIS3,
DLST, DNAAF10, DNAJA1, DNAJB6, DNAJC19, DNAJC9, DNLZ, DNMT1, DOHH, DPAGT1, DPPA3, DPY30, DRD5, DROSHA, DYNLL1, EDF1, EHMT2, EIF1AY, EIF2B1, EIF3H, EIF3K, EIF3L, EIF4G2, ELOF1, ELP2,
ELP6, ENO1, EP400, EPC1, ERCC6-PGBD3, EXOC1, EXOC2, EXOSC10, F11R, FAAP24, FAHD2B, FAM185A, FAM25A, FAM50A, FAM91A1, FANCM, FAR2, FARS2, FCGR1A, FECH, FKBPL, FMC1-LUC7L2, FNTB, FRG2C, FTSJ3,
FUBP1, FXN, G6PD, GAR1, GART, GATB, GCSH, GEMIN2, GET3, GFER, GFM1, GFPT1, GGNBP2, GLI1, GLRX5, GMNN, GNB1L, GPR61, GSK3B, GTF2H2, GTF2H3, GTF2H4, GTF2IRD2B, GTF3C3, GTF3C4,
GTF3C5, GYPE, H2AB1, H2AC12, H2AC18, H2AC7, H2BC21, H2BC5, H3C15, H4C11, H4C14, H4C6, HAPLN2, HCCS, HEPN1, HGS, HIKESHI, HLA-B, HMGB3, HNRNPA2B1, HNRNPF, HNRNPM, HSCB, HSD17B10, HSF1,
HSP90B1, HSPA14, HSPD1, HUS1, HUWE1, HYOU1, IDH3A, IDI1, IER3IP1, IFNL2, IGF1R, IGLON5, IL3, ILK, IMMT, ING3, INTS10, INTS12, INTS15, INTS5, IPO7, IPO9, ISCA1, ISCA2, ITGB1,
JTB, KANSL1, KAT5, KATNB1, KCNJ9, KCTD9, KDM1A, KDM8, KHSRP, KMT2B, KMT2E, KRAS, KRTAP19-6, KRTAP4-8, KRTAP5-3, LAGE3, LARS2, LCE5A, LCMT1, LEMD2, LEMD3, LENG8, LGALS9, LGALS9C, LIMS1,
LIMS4, LIN28A, LRPPRC, LSM10, LSM14A, LTF, MATN4, MAU2, MCL1, MCPH1, MCTS1, MED12, MED16, MED19, MED24, MED25, MED26, MESD, METAP1, METAP2, METTL17, MIS18A, MIS18BP1, MMS19, MOB4,
MOCS3, MPHOSPH6, MPHOSPH8, MRM2, MRPL10, MRPL11, MRPL14, MRPL16, MRPL17, MRPL18, MRPL19, MRPL20, MRPL24, MRPL27, MRPL28, MRPL3, MRPL30, MRPL35, MRPL37, MRPL38, MRPL4, MRPL41, MRPL43, MRPL44, MRPL45,
MRPL46, MRPL47, MRPL48, MRPL50, MRPL55, MRPL57, MRPL9, MRPS11, MRPS16, MRPS18A, MRPS2, MRPS22, MRPS23, MRPS24, MRPS25, MRPS26, MRPS27, MRPS28, MRPS31, MRPS33, MRPS34, MRPS35, MRPS5, MRPS6, MRPS9,
MT1B, MTFMT, MTG2, MTHFD1, MTIF2, MTO1, MTPAP, MTRF1, MTRF1L, MYBL2, NAA25, NAA30, NAA35, NAA38, NACA2, NAE1, NARS2, NASP, NBAS, NCKAP1, NCKAP5L, NDC1, NDOR1, NDUFA13, NDUFA3,
NDUFA6, NDUFA8, NDUFAF4, NDUFB1, NDUFB5, NDUFB6, NDUFB7, NDUFC2, NEK1, NELFA, NELFE, NFE2L2, NFRKB, NFYA, NFYB, NGRN, NHLRC2, NIPBL, NKAPD1, NMT1, NOC3L, NOLC1, NOP2, NOP9, NOTCH2NLA,
NPC1, NRAS, NRDC, NSMCE1, NSMCE2, NSMCE3, NSMCE4A, NUMA1, NUP35, NUP58, OGDH, OIP5, OLA1, ORC2, ORC5, OSBP, OSTC, OXA1L, PAPSS1, PARL, PARS2, PAXBP1, PDCD2, PDCD5, PDSS1,
PELO, PFAS, PFDN1, PFDN4, PFDN5, PGBD3, PGS1, PIGC, PIGY, PIK3C3, PIK3CA, PLA2G10, PNISR, PNKP, POC1A, POLR1D, POLR1E, POLR1G, POLR2M, POLRMT, POM121, POTEG, POU2F1, PPIE, PPME1,
PPP1R15B, PPP2CA, PPP2R2A, PPP2R5E, PPP4R2, PPRC1, PPT2, PQBP1, PRAC1, PRAMEF22, PRDM10, PRDX2, PRKRA, PRP4K, PRPF39, PSMD8, PSMG1, PSMG2, PTBP1, PTCD3, PTDSS1, PTK2, PTP4A1, PTPA, PUS3,
PYURF, QRSL1, RAB1A, RAB6A, RAD9A, RANBP2, RAPGEF1, RASGRP2, RAVER2, RBM28, RBM48, RBSN, REEP2, REV3L, RGP1, RGPD2, RHOA, RIC1, RNASEK, RNF123, RNF4, RNF40, RPN2, RPRD1B, RPS19BP1,
RRP36, RTCB, RTEL1, RTN4IP1, RTTN, SAP130, SARNP, SASS6, SCAF1, SCARF1, SDHB, SERBP1, SFSWAP, SGF29, SHQ1, SKP2, SLC25A26, SLC25A33, SLC25A38, SLC30A9, SLC4A7, SMG7, SMS, SMURF2, SNAP23,
SNRNP48, SNRPA, SNRPC, SOD2, SOFU1, SOX2, SPIN3, SPPL3, SRF, SRP14, SRPRB, SRSF6, SSBP1, STIL, STN1, STRIP1, STT3A, SUCLA2, SUPT4H1, SURF6, SVBP, SYT15, TACC3, TADA2B, TADA3,
TAF13, TAF2, TAF5, TAF8, TAMM41, TAPT1, TARS2, TAS2R10, TBCC, TBP, TDP2, TEFM, TELO2, TEN1, TFAM, TFAP4, TFB1M, TFDP1, TGIF1, THG1L, THRAP3, TIAL1, TIMM50, TIPRL, TKT,
TLK2, TM2D1, TM2D2, TM9SF2, TMEM167A, TMEM242, TMEM258, TNPO1, TOMM20, TP63, TPRKB, TRAPPC13, TRIM37, TRIM49, TRIP13, TRMT10A, TRMT11, TRMT6, TRMT61A, TRNAU1AP, TRPM7, TSEN15, TSEN2, TSEN54, TSR3,
TTC4, TUBB2B, TUFM, TXNRD1, UBA3, UBA6, UBAP2L, UBC, UCHL5, UGT1A7, UPK3BL1, UQCR10, UQCRC1, UQCRC2, UQCRQ, URM1, UROD, USP36, USP8, USP9X, UTP23, VBP1, VEZT, VHL, VMA21,
VMA22, VPS13D, VPS29, VPS35L, VPS37A, VPS45, VPS53, VPS54, VRK1, VTI1B, WAC, WARS2, WDR48, WDR55, WDR7, WDR83, WNK1, XPOT, XRCC2, XRCC3, XRN1, YARS2, YEATS2, YME1L1, YPEL5,
YWHAE, YY1, ZBTB39, ZC3H13, ZCRB1, ZFC3H1, ZFP36L1, ZMAT5, ZNF143, ZNF236, ZNF285, ZNF574, ZNF705G, ZNF730, ZNHIT3, ZNHIT6, ZRANB2, ZRSR2, ZZZ3

Gene set: PCI-38
